Organism: Homo sapiens
Source: CellMarker 2.0
Tissue: Liver
Condition: normal

Marker genes (11):
- MAF (MAF bZIP transcription factor): experiment (PMID 35361683)
- LTB (lymphotoxin beta): experiment (PMID 32351704)
- ICOS (inducible T cell costimulator): experiment (PMID 35361683)
- TNFRSF4 (TNF receptor superfamily member 4): experiment (PMID 35361683)
- MALAT1 (metastasis associated lung adenocarcinoma transcript 1): experiment (PMID 32351704)
- CXCL13 (C-X-C motif chemokine ligand 13): experiment (PMID 35361683)
- TIGIT (T cell immunoreceptor with Ig and ITIM domains): experiment (PMID 35361683)
- GPR183 (G protein-coupled receptor 183): experiment (PMID 32351704)
- CD40LG (CD40 ligand): experiment (PMID 32351704)
- CXCR5 (C-X-C motif chemokine receptor 5): experiment (PMID 32351704)
- PDCD1 (programmed cell death 1): experiment (PMID 35361683)

Cell type: T follicular helper(Tfh) cell, Liver
Cell Ontology: CL:0002038
Papers: Single-cell RNA sequencing reveals the heterogeneity of liver-resident immune cells in human. Cell discovery 2020 (PMID 32351704) | Single-cell RNA sequencing reveals intrahepatic and peripheral immune characteristics related to disease phases in HBV-infected patients. Gut 2022 (PMID 35361683)
